overgrowth syndrome and/or cerebral malformations due to abnormalities in MTOR pathway genes
Homo sapiens, GenCC gene-disease validity submissions

Identifier: MONDO:0100283

Genes (4):
- AKT3 (AKT serine/threonine kinase 3): definitive (autosomal dominant, ClinGen) PMID:22500628 PMID:25722288
- MTOR (mechanistic target of rapamycin kinase): definitive (autosomal dominant, ClinGen) PMID:22729223 PMID:25799227; strong (autosomal dominant, PanelApp Australia) PMID:25878179 PMID:26018084
- PIK3CA (phosphatidylinositol-4,5-bisphosphate 3-kinase catalytic subunit alpha): strong (autosomal dominant, PanelApp Australia) PMID:22658544; definitive (autosomal dominant, G2P) PMID:22658544 PMID:22729224
- PIK3R2 (phosphoinositide-3-kinase regulatory subunit 2): definitive (autosomal dominant, ClinGen) PMID:22729224 PMID:26520804
